E2F7 (E2F transcription factor 7)
Homo sapiens, ChEA3 tissue library, lymphatic

Content: genes co-expressed with the factor in samples of this tissue

Co-expressed genes (300):
CEP55 ANLN TPX2 TRIP13 STIL PRR11 CCDC15 FOXM1 HMGA1 PSMD4P1 KIF20A POLR3G SKA3 SQLE SACK1D CACNG6 ASPM CENPE PDPN CSE1L ARHGAP11A RPSAP52 TNFSF18 BNC1 EPHB2
PRSS23 SPDL1 ZDHHC13 FKBP1A STK32B CDC25C COL13A1 KIF23 MKI67 DLGAP5 KNL1 HOXA11 MELK KIF24 ESX1 CDC20 RP11-424C20.2 GBX2 RTL10 HOXB8 FKBP1C C14orf39 PBK CCNA2 CENPI
ANO4 CDCA2 KIF20B KIF4A CDC6 HES2 PVR LMNB2 BUB1B GTSE1 TXNRD1 PLK4 E2F8 HJURP CKAP5 PIMREG PODXL GAL RGS4 KIF14 CIT CD109 ERCC2 ROBO4 TUBB
NT5E MARCHF4 CLDN11 KCTD8 ADORA2B APLN MCM10 ANXA2P1 KPNA2 EXO1 SMC4 PLXNA2 CKAP2L LRRC38 PARPBP TYMS MMP1 ORC1 PFKP NMT2 BUB1 RGS20 PTX3 FADS1 IGF2BP2
EEF1A1P15 C18orf54 VANGL1 ESM1 UCHL1 SH2D5 TFPI2 ESCO2 IFNWP19 ZNF367 ERCC6L CIP2A TTK NCAPG ANKRD33 SGO2 KIF18B RP11-989E6.13 CDCA8 ZWILCH CKAP2 CCIN ECT2 NUSAP1 APLP2
NEK2 ZNF185 POPDC3 PDGFB PEAR1 PPME1 GINS1 ARSJ CENPO RP11-386G11.11 CDCA4 NPM1P12 NCAPD2 SKA1 KNSTRN KIF3C KIFC1 NQO1 DKK1 ANKRD1 CDC23 PLK1 POLE2 RHOQP1 BMAL2
TICRR UHRF1 HOXA2 UBE2SP1 NDC1 CTD-2135J3.4 CCNB1 RANP1 CUL2 TCF15 MYEOV FJX1 MCAM MTND6P3 SLC35E4 ARHGEF28 SCRN1 SKA2 SPOCD1 PCDHGA11 MYOF AJUBA ABCE1 TOP2A QSOX1
BRIP1 RAB3B TPM4 CCNB2 ESPL1 DTL FBXO5 FANCI MSN NONO CALM3 TCF19 STT3A DDAH1 ENKUR IPO7 CDCA5 NUF2 BIRC5 TUBB4B RIBC2 IFNE TRAM2 ACOT7 HMGA2
KIFBP CLIC4 CDC25A KIF11 RACGAP1 IQGAP3 SLC12A2 HTR1D NCAPH RP11-509M23.1 SCN5A CCNE2 HROB NYAP1 NRAS RAI14 C8orf48 MEIOB NKAPL DEPDC1B EHD2 CCND1 PPIL1 SLC29A1 AURKA
RAD51AP1 ZFP64 GBE1 SUV39H2 TMEM158 KRT8P18 WDR1 CDH5 NES ACTN4P1 RTN4 CD59 PXDN GREB1L ANKRD13B FRMD5 KISS1 PRC1 NKIRAS2 WDHD1 NOP56P1 NCAPG2 CHEK1 CBX2 EHD4
CDT1 NEFHP1 DLAT RP11-24M17.3 GPR143 CAPRIN1 RALA TUBG1 ACTG1 NAP1L4P3 THAP10 KIF2C VIM HOXD1 SAE1 RP11-443P15.2 INCENP MARCKS WDR62 NUDCD1 LRRC8A RP11-651P23.4 RP11-79P5.3 SMC2 ADGRL4
CDC45 CCN2 ANXA2 ANKRD63 HAUS6 COX20P1 GAPDH ENG RP11-174O3.1 AP3M1 BTBD10 DEPDC1 DNA2 ULBP3 TUBB2BP1 TBX1 NRARP ASAP2 ARHGAP22 SNRPFP1 DRP2 IL31RA RP11-760D2.7 OXCT2P1 PALM2AKAP2
